GO term: acetylcholine receptor binding
Species: Homo sapiens
Database: Gene Ontology annotations
Description: Binding to an acetylcholine receptor.
Identifier: GO:0033130
Parent terms: is a signaling receptor binding
Aspect: molecular function
Evidence codes: IBA biological aspect of ancestor; IDA direct assay; IEA electronic annotation; IPI physical interaction; ISS sequence or structural similarity

Genes annotated directly (7):
- LYNX1 (Ly6/neurotoxin 1): enables, IDA PMID:21252236; IBA
- PSCA (prostate stem cell antigen): enables, IDA PMID:25680266; IBA
- DLG4 (discs large MAGUK scaffold protein 4): enables, ISS
- RAPSN (receptor associated protein of the synapse): enables, IDA PMID:18420419; IEA; IBA
- SLURP2 (secreted LY6/PLAUR domain containing 2): enables, IDA PMID:16575903; IDA PMID:27485575; IBA
- NRXN1 (neurexin 1): enables, ISS
- APP (amyloid beta precursor protein): enables, IPI with UniProtKB:P36544 PMID:10681545

Genes annotated directly: enables, IBA (4):
LY6H, LY6G6E, LY6S, LY6E

Genes annotated directly: enables, IEA (4):
- JAK2 (Janus kinase 2)
- RER1 (retention in endoplasmic reticulum sorting receptor 1)
- RIC3 (RIC3 acetylcholine receptor chaperone)
- UBXN2A (UBX domain protein 2A)
